RTN4RL2 (Homo sapiens): relations recorded in MSigDB transcription factor motif sets

RTN4RL2 has its expression controlled by CUX1; LEF1; MAX; MAZ; MYC; MYCN; NFE2; PAX4; TCF3.